colorectal adenomas
Homo sapiens, Harmonizome dataset GAD Gene-Disease Associations

disease cluster belonging to disease group cancer (Genetic Association Database)

Set type: disease
Association: gene-disease associations curated from genetic association studies
Measurement: genetic association by data aggregation from genome-wide association and other genetic association studies

Genes (16):
- ABCB1 (ATP binding cassette subfamily B member 1)
- APC (APC regulator of Wnt signaling pathway)
- AXIN2 (axin 2)
- BAX (BCL2 associated X, apoptosis regulator)
- CTNNB1 (catenin beta 1)
- HRAS (HRas proto-oncogene, GTPase)
- MLH1 (mutL homolog 1)
- MSH2 (mutS homolog 2)
- MYH1 (myosin heavy chain 1)
- NOD2 (nucleotide binding oligomerization domain containing 2)
- SLC10A2 (solute carrier family 10 member 2)
- TGFBR2 (transforming growth factor beta receptor 2)
- TP53 (tumor protein p53)
- TYMS (thymidylate synthetase)
- UGT1A1 (UDP glucuronosyltransferase family 1 member A1)
- VDR (vitamin D receptor)
